Organism: Homo sapiens
Source: Harmonizome dataset PFOCR Pathway Figure Associations 2024
Set type: pathway
Association: protein-pathway associations extracted from figures in published literature
Measurement: association by literature curation

Genes (9):
HLTF PCLO PCNA POLI POLL POLN PRIMPOL REV1 ZRANB3

Set: PMC11039994__F8
Levels of p53 govern the hierarchy of DNA damage tolerance pathway usage (Pathway Figure Optical Character Recognition, )
Study: PMC11039994
Link: https://pfocr.wikipathways.org/figures/PMC11039994__F8.html
